TCF7L2 (part 1 of 4)
Homo sapiens, Harmonizome dataset ENCODE Transcription Factor Targets

transcription factor 7-like 2 (T-cell specific, HMG-box). This gene encodes a high mobility group (HMG) box-containing transcription factor that plays a key role in the Wnt signaling pathway. The protein has been implicated in blood glucose homeostasis. Genetic variants of this gene are associated with increased risk of type 2 diabetes. Several transcript variants encoding multiple different isoforms have been found for this gene.[provided by RefSeq, Oct 2010] (NCBI Entrez Gene Database, 6934)

Link: http://www.ncbi.nlm.nih.gov/gene/6934
Set type: transcription factor
Association: target gene-transcription factor associations by binding of transcription factor near transcription start site of gene
Measurement: transcription factor DNA-binding by ChIP-seq

Genes (10902):
A2M, AAA1, AAAS, AACS, AADAT, AAGAB, AAK1, AAMDC, AAR2, AARS1, AARS2, AARSD1, AASDH, AASDHPPT, AASS, AATF, ABCA1, ABCA10, ABCA11P, ABCA12, ABCA15P, ABCA17P, ABCA3, ABCA4, ABCA5,
ABCA7, ABCB10, ABCB4, ABCB6, ABCB7, ABCB8, ABCC1, ABCC10, ABCC11, ABCC2, ABCC3, ABCC4, ABCC5, ABCD1, ABCD2, ABCD3, ABCD4, ABCE1, ABCF2, ABCF3, ABCG2, ABHD10, ABHD11, ABHD12, ABHD13,
ABHD14A, ABHD14A-ACY1, ABHD14B, ABHD15, ABHD17B, ABHD17C, ABHD18, ABHD2, ABHD3, ABHD4, ABHD5, ABHD6, ABI1, ABI2, ABITRAM, ABLIM1, ABLIM2, ABLIM3, ABRACL, ABRAXAS1, ABRAXAS2, ABT1, ABTB1, ABTB2, ACAA1,
ACAA2, ACACA, ACAD10, ACAD11, ACAD8, ACAD9, ACADL, ACADM, ACADS, ACADSB, ACADVL, ACAP2, ACAP3, ACAT1, ACAT2, ACBD3, ACBD4, ACBD5, ACBD6, ACBD7, ACCS, ACD, ACE, ACE2, ACER2,
ACER3, ACIN1, ACLY, ACO1, ACO2, ACOT13, ACOT2, ACOT7, ACOT8, ACOT9, ACOX1, ACOX2, ACOX3, ACP1, ACP2, ACP3, ACP6, ACSF2, ACSF3, ACSL1, ACSL3, ACSL4, ACSL5, ACSS1, ACSS2,
ACTA2, ACTB, ACTG1, ACTL10, ACTL6A, ACTMAP, ACTN1, ACTN3, ACTN4, ACTR10, ACTR1A, ACTR1B, ACTR2, ACTR3, ACTR3C, ACTR5, ACTR6, ACTR8, ACTRT3, ACVR1, ACVR1B, ACVR1C, ACVR2A, ACVR2B, ACY1,
ACYP2, ADA, ADAM10, ADAM12, ADAM15, ADAM17, ADAM19, ADAM22, ADAM9, ADAMTS1, ADAMTS10, ADAMTS15, ADAMTS18, ADAMTS19, ADAMTS3, ADAMTS5, ADAMTS6, ADAMTS9, ADAMTS9-AS2, ADAMTSL1, ADAMTSL5, ADAR, ADARB1, ADAT1, ADAT2,
ADCK1, ADCK2, ADCK5, ADCY4, ADCY9, ADGRA3, ADGRB2, ADGRB3, ADGRE2, ADGRE5, ADGRF3, ADGRF4, ADGRG1, ADGRG3, ADGRG6, ADGRL1, ADGRL2, ADGRV1, ADH5, ADH6, ADI1, ADIG, ADIPOR1, ADIPOR2, ADIRF,
ADISSP, ADK, ADM, ADNP, ADO, ADORA1, ADORA2B, ADPGK, ADPRH, ADPRM, ADPRS, ADRB1, ADRB2, ADRM1, ADSL, ADSS1, ADSS2, AEBP2, AEN, AFAP1, AFAP1L2, AFDN, AFDN-DT, AFF1, AFF2,
AFF4, AFG1L, AFG2A, AFG2B, AFG3L2, AFM, AFMID, AFP, AFTPH, AGA, AGAP1, AGAP11, AGAP3, AGBL3, AGBL5, AGFG1, AGFG2, AGGF1, AGK, AGL, AGMAT, AGO1, AGO2, AGO3, AGO4,
AGPAT1, AGPAT2, AGPAT3, AGPAT4, AGPAT5, AGPS, AGR2, AGRN, AGT, AGTPBP1, AGTRAP, AHCTF1, AHCY, AHCYL1, AHCYL2, AHI1, AHI1-DT, AHNAK, AHNAK2, AHR, AHSA1, AHSA2P, AHSG, AIDA, AIF1L,
AIFM1, AIFM2, AIG1, AIMP1, AIMP2, AIP, AIRIM, AJM1, AJUBA, AK2, AK3, AK9, AKAP1, AKAP11, AKAP12, AKAP13, AKAP17A, AKAP19, AKAP7, AKAP8, AKAP8L, AKIRIN1, AKIRIN2, AKR1A1, AKR1B1,
AKR1B15, AKR1C4, AKR1C8, AKR1E2, AKR7A2, AKT1, AKT1S1, AKT2, AKTIP, ALAD, ALAS1, ALCAM, ALDH16A1, ALDH18A1, ALDH1A2, ALDH1A3, ALDH2, ALDH3A1, ALDH3A2, ALDH3B2, ALDH4A1, ALDH5A1, ALDH6A1, ALDH7A1, ALDH9A1,
ALDOA, ALG1, ALG10, ALG10B, ALG11, ALG13, ALG14, ALG1L1P, ALG3, ALG5, ALG6, ALG8, ALG9, ALKAL2, ALKBH1, ALKBH2, ALKBH3, ALKBH4, ALKBH5, ALKBH6, ALKBH7, ALKBH8, ALMS1, ALOXE3, ALS2,
ALS2CL, ALX1, ALYREF, AMACR, AMBRA1, AMD1, AMDHD1, AMER1, AMFR, AMIGO1, AMIGO2, AMN1, AMOT, AMOTL1, AMOTL2, AMPD2, AMPD3, AMZ2, AMZ2P1, ANAPC1, ANAPC10, ANAPC11, ANAPC13, ANAPC15, ANAPC16,
ANAPC2, ANAPC4, ANAPC5, ANAPC7, ANG, ANGEL1, ANGEL2, ANGPTL1, ANGPTL2, ANGPTL3, ANGPTL4, ANGPTL5, ANK2, ANKAR, ANKDD1A, ANKEF1, ANKFY1, ANKH, ANKHD1, ANKHD1-EIF4EBP3, ANKIB1, ANKLE1, ANKMY2, ANKRA2, ANKRD1,
ANKRD10, ANKRD11, ANKRD12, ANKRD13A, ANKRD13B, ANKRD13C, ANKRD13C-DT, ANKRD13D, ANKRD16, ANKRD17, ANKRD18A, ANKRD18B, ANKRD18DP, ANKRD19P, ANKRD22, ANKRD23, ANKRD24, ANKRD27, ANKRD28, ANKRD30BL, ANKRD31, ANKRD33B, ANKRD34A, ANKRD37, ANKRD39,
ANKRD40, ANKRD42, ANKRD44, ANKRD46, ANKRD49, ANKRD50, ANKRD52, ANKRD53, ANKRD54, ANKRD63, ANKRD65, ANKRD9, ANKS1A, ANKS3, ANKZF1, ANLN, ANO10, ANO4, ANO5, ANO6, ANO8, ANP32A, ANP32B, ANP32E, ANTKMT,
ANTXR1, ANTXR2, ANTXRL, ANXA1, ANXA11, ANXA2, ANXA2R, ANXA3, ANXA4, ANXA5, AOC4P, AOPEP, AOX1, AP1AR, AP1G1, AP1M1, AP1S2, AP1S3, AP2A1, AP2A2, AP2B1, AP2M1, AP2S1, AP3B1, AP3B2,
AP3M1, AP3M2, AP3S1, AP3S2, AP4B1, AP4E1, AP4M1, AP4S1, AP5M1, AP5S1, AP5Z1, APAF1, APBA3, APBB2, APBB3, APC, APCDD1, APEH, APEX1, APEX2, APH1A, API5, APIP, APLF, APLN,
APLP2, APMAP, APOA1, APOA2, APOA5, APOB, APOBEC3F, APOH, APOLD1, APOM, APOO, APOOL, APP, APPBP2, APPL1, APPL2, APRT, APTX, AQP11, AQP5, AQR, AR, ARAF, ARAP2, ARAP3,
ARB2A, ARC, ARCN1, AREL1, ARF1, ARF3, ARF4, ARF5, ARF6, ARFGAP2, ARFGAP3, ARFGEF1, ARFGEF2, ARFGEF3, ARFIP1, ARFIP2, ARFRP1, ARG2, ARGLU1, ARHGAP1, ARHGAP10, ARHGAP11A, ARHGAP11B, ARHGAP12, ARHGAP17,
ARHGAP18, ARHGAP19, ARHGAP19-SLIT1, ARHGAP20, ARHGAP21, ARHGAP22, ARHGAP23, ARHGAP24, ARHGAP25, ARHGAP26, ARHGAP27, ARHGAP28, ARHGAP29, ARHGAP31, ARHGAP32, ARHGAP35, ARHGAP4, ARHGAP42, ARHGAP45, ARHGAP5, ARHGAP5-AS1, ARHGDIA, ARHGEF1, ARHGEF11, ARHGEF12,
ARHGEF16, ARHGEF17, ARHGEF19, ARHGEF2, ARHGEF26, ARHGEF26-AS1, ARHGEF28, ARHGEF3, ARHGEF37, ARHGEF39, ARHGEF40, ARHGEF6, ARID1A, ARID1B, ARID2, ARID3A, ARID3B, ARID4A, ARID4B, ARID5A, ARID5B, ARIH1, ARIH2, ARIH2OS, ARK2C,
ARK2N, ARL1, ARL13B, ARL14, ARL14EP, ARL15, ARL16, ARL2, ARL2-SNX15, ARL2BP, ARL3, ARL4A, ARL4C, ARL4D, ARL5A, ARL5B, ARL6, ARL6IP1, ARL6IP4, ARL6IP5, ARL6IP6, ARL8A, ARL8B, ARMC1, ARMC10,
ARMC2, ARMC5, ARMC6, ARMC7, ARMC8, ARMC9, ARMCX5, ARMCX5-GPRASP2, ARMH3, ARMH4, ARNT, ARPC1A, ARPC1B, ARPC2, ARPC3, ARPC4, ARPC4-TTLL3, ARPC5, ARPC5L, ARPIN, ARPIN-AP3S2, ARPP19, ARRB1, ARRB2, ARRDC1,
ARRDC1-AS1, ARRDC2, ARRDC3, ARRDC4, ARSB, ARSD, ARSI, ARSJ, ARSK, ART1, ART5, ARTN, ARV1, ASAH1, ASAH2B, ASAP1, ASAP2, ASB13, ASB16-AS1, ASB3, ASB5, ASB6, ASB7, ASB8, ASB9,
ASCC1, ASCC3, ASCL3, ASF1A, ASF1B, ASGR1, ASH1L, ASH2L, ASIC3, ASL, ASMTL-AS1, ASNS, ASNSD1, ASPH, ASPHD1, ASPM, ASPN, ASPNAT, ASPSCR1, ASS1, ASXL1, ASXL2, ASXL3, ASZ1, ATAD1,
ATAD2, ATAD2B, ATAD3A, ATAD3B, ATAD5, ATE1, ATF1, ATF2, ATF3, ATF4, ATF5, ATF6, ATF7, ATF7IP, ATF7IP2, ATG10, ATG101, ATG12, ATG13, ATG14, ATG16L1, ATG16L2, ATG2A, ATG2B, ATG3,
ATG4A, ATG4B, ATG4C, ATG5, ATG9A, ATG9B, ATIC, ATL1, ATL2, ATL3, ATM, ATMIN, ATN1, ATOH1, ATOH7, ATOH8, ATOSA, ATOSB, ATOX1, ATP10D, ATP11A, ATP11B, ATP11C, ATP13A1, ATP13A2,
ATP1A1, ATP1B1, ATP1B3, ATP2A2, ATP2B4, ATP2C1, ATP5F1A, ATP5F1B, ATP5F1D, ATP5F1E, ATP5IF1, ATP5MC1, ATP5MC2, ATP5MC3, ATP5ME, ATP5MF, ATP5MF-PTCD1, ATP5MG, ATP5MJ, ATP5PB, ATP5PD, ATP5PF, ATP6AP1, ATP6V0A1, ATP6V0B,
ATP6V0C, ATP6V0D1, ATP6V0E1, ATP6V0E2, ATP6V1A, ATP6V1C1, ATP6V1D, ATP6V1E1, ATP6V1F, ATP6V1G1, ATP6V1G2, ATP6V1H, ATP7A, ATP7B, ATP8A1, ATP8B3, ATP9B, ATPAF1, ATPAF2, ATPSCKMT, ATR, ATRAID, ATRIP, ATRN, ATRNL1,
ATRX, ATXN1, ATXN10, ATXN1L, ATXN2, ATXN2L, ATXN7, ATXN7L1, ATXN7L2, ATXN7L3, ATXN7L3B, AUH, AUNIP, AUP1, AURKA, AURKAIP1, AURKB, AUTS2, AVEN, AVL9, AVPI1, AVPR2, AXDND1, AXIN2, AXL,
AZI2, AZIN1, AZIN2, B2M, B3GALNT1, B3GALNT2, B3GALT1, B3GALT4, B3GALT6, B3GAT1, B3GAT2, B3GAT3, B3GLCT, B3GNT1, B3GNT2, B3GNT3, B3GNT5, B3GNT6, B4GALNT1, B4GALT1, B4GALT4, B4GALT5, B4GALT6, B4GALT7, B9D1,
B9D2, BAAT, BABAM1, BABAM2, BACC1, BACE1, BACH2, BAD, BAG1, BAG2, BAG3, BAG4, BAG5, BAHCC1, BAHD1, BAIAP2L1, BAIAP2L2, BAK1, BAMBI, BANF1, BANK1, BANP, BAP1, BARD1, BARX1,
BARX2, BASP1, BASP1-AS1, BATF, BATF3, BAX, BAZ1A, BAZ1B, BAZ2A, BAZ2B, BBC3, BBIP1, BBOF1, BBS1, BBS10, BBS12, BBS2, BBS4, BBS9, BBX, BCAM, BCAN, BCAP29, BCAP31, BCAR1,
BCAR3, BCAS1, BCAS2, BCAS4, BCAT2, BCCIP, BCDIN3D, BCKDHB, BCL10, BCL11A, BCL11B, BCL2, BCL2L1, BCL2L11, BCL2L12, BCL2L13, BCL2L15, BCL3, BCL6, BCL7A, BCL7B, BCL9, BCL9L, BCLAF1, BCOR,
BCR, BCS1L, BDH1, BDKRB1, BDKRB2, BDP1, BEAN1, BEND3, BEND6, BET1, BET1L, BFAR, BFSP1, BHLHE22, BHLHE40, BHLHE41, BICD1, BICD2, BICDL1, BICDL3P, BID, BIN1, BIN3, BIRC2, BIRC3,
BIRC5, BIRC6, BIVM, BKGD, BLCAP, BLM, BLMH, BLOC1S1, BLOC1S1-RDH5, BLOC1S2, BLOC1S3, BLOC1S4, BLOC1S5, BLOC1S5-TXNDC5, BLOC1S6, BLTP2, BLVRB, BLZF1, BMAL1, BMAL2, BMERB1, BMF, BMI1, BMP1, BMP2,
BMP2K, BMP4, BMP5, BMP6, BMP8B, BMPR1A, BMPR2, BMS1, BMS1P4, BNC1, BNIP1, BNIP2, BNIP3, BNIP3L, BOD1, BOD1L1, BOK, BOK-AS1, BOLA1, BOLA3, BOLA3-DT, BOP1, BORA, BORCS5, BORCS6,
BORCS7, BORCS7-ASMT, BORCS8, BORCS8-MEF2B, BPGM, BPHL, BPIFA4P, BPIFB2, BPNT1, BPTF, BRAF, BRAP, BRAT1, BRCA1, BRCA2, BRCC3, BRD1, BRD10, BRD3, BRD3OS, BRD4, BRD8, BRD9, BRF2, BRI3,
BRI3BP, BRICD5, BRINP3, BRIP1, BRIX1, BRK1, BRME1, BRMS1, BRMS1L, BROX, BRPF1, BRPF3, BRSK1, BRWD1, BRWD1-AS1, BRWD3, BSCL2, BSDC1, BSG, BST2, BTAF1, BTBD1, BTBD10, BTBD19, BTBD3,
BTBD9, BTC, BTD, BTF3, BTF3L4, BTG1, BTG2, BTG3, BTN2A2, BTN3A2, BTRC, BUB1, BUB1B, BUB3, BUD13, BUD31, BYSL, BZW1, BZW2, C10orf67, C10orf88, C10orf90, C10orf95, C11orf24, C11ORF48,
C11orf52, C11orf58, C11orf65, C11orf68, C11orf71, C11orf86, C11orf91, C12orf43, C12orf57, C14orf119, C15orf40, C15orf61, C15orf62, C16orf46, C16orf86, C16orf95, C17orf100, C17orf58, C17orf75, C18ORF21, C18orf32, C18orf54, C18orf63, C19orf12, C19orf25,
C19orf33, C19orf44, C19orf47, C19orf48P, C19orf73, C1D, C1GALT1, C1GALT1C1, C1orf122, C1orf159, C1orf174, C1orf21, C1orf216, C1orf220, C1orf226, C1orf35, C1orf50, C1orf53, C1orf56, C1orf74, C1QBP, C1QTNF12, C1QTNF6, C1RL, C1RL-AS1,
C20orf144, C20orf204, C20orf96, C21orf58, C21orf91, C22orf39, C22orf46P, C2CD2, C2CD2L, C2CD3, C2CD4A, C2CD4D, C2CD5, C2orf15, C2orf42, C2orf68, C2orf69, C2orf76, C3, C3orf18, C3orf38, C3orf52, C3orf80, C4BPB, C4orf33,
C4orf36, C4orf46, C5, C5orf15, C5orf22, C5orf24, C5orf34, C6orf120, C6orf132, C6orf52, C6orf62, C6orf89, C7, C7orf25, C8A, C8G, C8orf44, C8orf44-SGK3, C8orf48, C8orf58, C8orf76, C8orf82, C9orf152, C9orf163, C9orf40,
C9orf43, C9orf72, C9orf78, C9orf85, CA11, CA13, CA14, CA2, CA5A, CA5BP1, CAAP1, CAB39, CAB39L, CABCOCO1, CABIN1, CABLES1, CABLES2, CABYR, CACFD1, CACHD1, CACNA1E, CACNA2D1, CACNB3, CACNB4, CACNG6,
CACTIN, CACTIN-AS1, CACUL1, CACYBP, CAD, CADPS, CADPS2, CAGE1, CAHM, CALCB, CALCOCO1, CALCOCO2, CALHM1, CALHM2, CALHM3, CALHM4, CALHM5, CALHM6, CALM1, CALM2, CALM3, CALR, CALR3, CALU, CAMK1,
CAMK1D, CAMK2D, CAMK2N1, CAMKK1, CAMKK2, CAMKMT, CAMLG, CAMSAP1, CAMSAP2, CAMTA1, CAMTA2, CAND1, CANT1, CANX, CAP1, CAP2, CAPN1, CAPN10, CAPN15, CAPN2, CAPN5, CAPN7, CAPN8, CAPNS1, CAPRIN1,
CAPRIN2, CAPS2, CAPZA1, CAPZB, CARD10, CARD16, CARD19, CARD6, CARD8, CARD8-AS1, CARF, CARHSP1, CARINH, CARM1, CARMIL1, CARNMT1, CARS1, CARS2, CASC15, CASC2, CASC3, CASD1, CASK, CASKIN2, CASP2,
CASP3, CASP4, CASP6, CASP7, CASP8AP2, CASP9, CAST, CASTOR1, CASTOR3P, CASZ1, CAT, CATIP, CATSPER2P1, CATSPER3, CATSPERD, CATSPERZ, CAV1, CAV2, CAVIN1, CAVIN3, CBFA2T2, CBFB, CBL, CBLB, CBLC,
CBLL1, CBLN2, CBLN3, CBR3, CBR4, CBS, CBX1, CBX2, CBX3, CBX3P2, CBX4, CBX5, CBX6, CBX7, CBX8, CBY1, CC2D1A, CC2D1B, CC2D2B, CCAR1, CCAR2, CCDC102A, CCDC102B, CCDC106, CCDC107,
CCDC110, CCDC112, CCDC117, CCDC121, CCDC124, CCDC126, CCDC127, CCDC137, CCDC138, CCDC14, CCDC142, CCDC146, CCDC148, CCDC149, CCDC15, CCDC150, CCDC157, CCDC159, CCDC162P, CCDC163, CCDC167, CCDC169, CCDC169-SOHLH2, CCDC171, CCDC174,
CCDC18, CCDC180, CCDC181, CCDC186, CCDC191, CCDC22, CCDC24, CCDC25, CCDC28A, CCDC32, CCDC34, CCDC38, CCDC39, CCDC40, CCDC43, CCDC47, CCDC50, CCDC51, CCDC57, CCDC59, CCDC6, CCDC61, CCDC62, CCDC66, CCDC68,
CCDC7, CCDC71L, CCDC77, CCDC78, CCDC80, CCDC81, CCDC82, CCDC83, CCDC85B, CCDC85C, CCDC86, CCDC87, CCDC88A, CCDC88C, CCDC9, CCDC90B, CCDC92, CCDC93, CCDC97, CCDC9B, CCL2, CCL20, CCL25, CCL26, CCM2,
CCM2L, CCN1, CCN2, CCN3, CCNA2, CCNB1, CCNB2, CCNC, CCND1, CCND2, CCND3, CCNDBP1, CCNE2, CCNF, CCNG1, CCNG2, CCNH, CCNI, CCNJ, CCNJL, CCNK, CCNL1, CCNL2, CCNO, CCNP,
CCNT1, CCNT2, CCNYL1, CCP110, CCPG1, CCR10, CCRL2, CCS, CCSAP, CCSER1, CCSER2, CCT2, CCT3, CCT4, CCT5, CCT6A, CCT6A2P, CCT6B, CCT7, CCT8, CD109, CD151, CD164, CD164L2, CD24,
CD274, CD276, CD2AP, CD2BP2, CD320, CD44, CD46, CD47, CD55, CD58, CD59, CD63, CD68, CD74, CD81, CD82, CD83, CD8A, CD9, CD99L2, CDA, CDADC1, CDAN1, CDC123, CDC14A,
CDC14B, CDC20, CDC20B, CDC25A, CDC25B, CDC25C, CDC26, CDC27, CDC34, CDC37, CDC37L1, CDC40, CDC42, CDC42BPA, CDC42BPG, CDC42EP2, CDC42EP3, CDC42EP4, CDC42SE1, CDC42SE2, CDC45, CDC50A, CDC5L, CDC6, CDC7,
CDC73, CDCA2, CDCA3, CDCA4, CDCA5, CDCA7, CDCA7L, CDCA8, CDCP1, CDCP2, CDH12, CDH2, CDH23, CDH24, CDH26, CDH3, CDH7, CDHR2, CDIN1, CDIP1, CDIPT, CDK1, CDK10, CDK11A, CDK11B,
CDK12, CDK13, CDK15, CDK16, CDK17, CDK18, CDK19, CDK2, CDK20, CDK2AP1, CDK2AP2, CDK4, CDK5, CDK5R1, CDK5R2, CDK5RAP1, CDK5RAP2, CDK5RAP3, CDK6, CDK7, CDK8, CDK9, CDKAL1, CDKL1, CDKL2,
CDKL3, CDKL5, CDKN1B, CDKN1C, CDKN2A, CDKN2AIP, CDKN2B, CDKN2B-AS1, CDKN2C, CDKN2D, CDKN3, CDNF, CDON, CDR2, CDR2L, CDS1, CDS2, CDT1, CDV3, CDX2, CDYL, CDYL2, CEACAM21, CEACAM22P, CEACAM5,
CEBPA, CEBPB, CEBPD, CEBPG, CEBPZ, CECR2, CECR3, CELF1, CELSR2, CELSR3, CEMIP2, CEMP1, CENATAC, CENPA, CENPC, CENPE, CENPF, CENPH, CENPI, CENPK, CENPL, CENPM, CENPN, CENPO, CENPP,
CENPQ, CENPS, CENPS-CORT, CENPT, CENPU, CENPV, CENPW, CEP104, CEP112, CEP120, CEP126, CEP131, CEP135, CEP15, CEP152, CEP162, CEP164, CEP170, CEP170B, CEP19, CEP192, CEP20, CEP250, CEP290, CEP295,
CEP350, CEP41, CEP43, CEP44, CEP55, CEP57, CEP57L1, CEP63, CEP68, CEP70, CEP76, CEP78, CEP83, CEP85L, CEP89, CEP95, CEP97, CEPT1, CERK, CERS4, CERS6, CERT1, CES1, CES2, CETN2,
CETN3, CETN4P, CFAP119, CFAP20, CFAP206, CFAP210, CFAP221, CFAP298, CFAP299, CFAP36, CFAP410, CFAP418, CFAP43, CFAP44, CFAP45, CFAP47, CFAP52, CFAP57, CFAP58, CFAP61, CFAP65, CFAP68, CFAP69, CFAP74, CFAP77,
CFAP97, CFAP97D1, CFD, CFDP1, CFL1, CFL1P1, CFL2, CFLAR, CGAS, CGB1, CGB2, CGGBP1, CGN, CGRRF1, CHAC1, CHAC2, CHAF1A, CHAF1B, CHCHD1, CHCHD10, CHCHD2, CHCHD3, CHCHD4, CHCHD5, CHCHD6,
CHCHD7, CHD1, CHD1L, CHD2, CHD3, CHD6, CHD7, CHD8, CHD9, CHDH, CHEK1, CHEK2, CHEK2P2, CHGB, CHI3L2, CHIC1, CHIC2, CHKA, CHLSN, CHM, CHML, CHMP1A, CHMP1B, CHMP2B, CHMP3,
CHMP4A, CHMP4B, CHMP4C, CHMP5, CHMP6, CHN1, CHORDC1, CHP1, CHPF, CHPT1, CHRAC1, CHRDL2, CHRNA5, CHRNA9, CHRNE, CHST1, CHST10, CHST11, CHST15, CHST3, CHST7, CHSY1, CHSY3, CHTOP, CHUK,
CHURC1, CHURC1-FNTB, CIAO1, CIAO2A, CIAO2B, CIAO3, CIART, CIB1, CIB2, CIBAR1, CIBAR1-DT, CIDECP1, CIITA, CILK1, CILP, CIMAP2, CIMAP3, CIMIP1, CIMIP2C, CIMIP4, CIMIP5, CIMIP6, CINP, CIP2A, CIPC,
CIRBP, CIRBP-AS1, CIRSR, CISD1, CISD2, CISD3, CISH, CIT, CITED1, CITED2, CITED4, CKAP2, CKAP2L, CKAP4, CKAP5, CKB, CKLF, CKLF-CMTM1, CKS1B, CKS2, CLASP1, CLASP2, CLASRP, CLCC1, CLCF1,
CLCN1, CLCN2, CLCN3, CLCN4, CLCN5, CLCN6, CLCN7, CLDN1, CLDN12, CLDN22, CLDN24, CLDN3, CLDN4, CLDN7, CLDND1, CLDND2, CLEC11A, CLEC16A, CLGN, CLHC1, CLIC3, CLIC4, CLINT1, CLIP1, CLIP2,
CLIP4, CLK1, CLK2, CLK4, CLMB, CLMP, CLN3, CLN5, CLN8, CLNS1A, CLOCK, CLP1, CLPB, CLPSL2, CLPTM1, CLPTM1L, CLPX, CLSPN, CLSTN1, CLSTN2, CLSTN3, CLTA, CLTB, CLTC, CLU,
CLUH, CLUHP3, CLYBL, CMAS, CMBL, CMC1, CMC2, CMC4, CMPK1, CMSS1, CMTM3, CMTM6, CMTM8, CMTR2, CNBP, CNDP2, CNEP1R1, CNIH1, CNIH4, CNKSR1, CNKSR3, CNN3, CNNM1, CNNM2, CNNM3,
CNOT1, CNOT10, CNOT11, CNOT12, CNOT2, CNOT3, CNOT4, CNOT6, CNOT6L, CNOT7, CNOT8, CNOT9, CNPPD1, CNPY2, CNPY3, CNPY4, CNST, CNTFR, CNTLN, CNTROB, COA1, COA4, COA5, COA6, COA7,
COA8, COASY, COBL, COBLL1, COCH, COG2, COG3, COG4, COG5, COG7, COG8, COIL, COL12A1, COL13A1, COL14A1, COL18A1, COL1A1, COL1A2, COL25A1, COL26A1, COL27A1, COL2A1, COL3A1, COL4A1, COL4A2,
COL4A3, COL4A4, COL4A5, COL4A6, COL5A1, COL5A2, COL6A4P1, COL7A1, COL9A2, COL9A3, COLEC10, COLEC12, COLGALT1, COMMD10, COMMD2, COMMD3, COMMD3-BMI1, COMMD6, COMMD7, COMMD8, COMMD9, COMTD1, COP1, COPA, COPB1,
COPB2, COPE, COPG1, COPRS, COPS2, COPS3, COPS4, COPS5, COPS7A, COPS7B, COPS8, COPS9, COPZ1, COQ10A, COQ10B, COQ2, COQ3, COQ4, COQ5, COQ6, COQ7, COQ8A, COQ8B, CORO1B, CORO1C,
CORO2A, CORO2B, COTL1, COX10, COX11, COX14, COX15, COX16, COX17, COX18, COX19, COX20, COX4I1, COX5A, COX5B, COX6A1, COX6B1, COX6B2, COX6C, COX7A2, COX7A2L, COX7B, COX7C, COX8A, COXFA4,
COXFA4L2, COXFA4L3, CP, CPA4, CPA5, CPAMD8, CPAP, CPD, CPE, CPEB1, CPEB2, CPEB3, CPEB4, CPED1, CPLANE1, CPLX2, CPN2, CPNE1, CPNE2, CPNE3, CPNE8, CPOX, CPPED1, CPS1, CPS1-IT1,
CPSF1, CPSF2, CPSF3, CPSF4, CPSF4L, CPSF6, CPSF7, CPT1A, CPT2, CPXM1, CRABP2, CRACR2A, CRACR2B, CRADD, CRAMP1, CRAT, CRB3, CRBN, CRCP, CRCT1, CREB1, CREB3, CREB3L1, CREB3L2, CREB3L4,
CREBBP, CREBL2, CREBRF, CREBZF, CREG1, CREG2, CRELD1, CREM, CRH, CRIM1, CRIP1, CRIP2, CRIP3, CRIPT, CRK, CRKL, CRLF3, CRLS1, CRNDE, CROT, CRPPA, CRTAP, CRTC2, CRTC3, CRY1,
CRY2, CRYBB2P1, CRYBG1, CRYBG2, CRYGN, CRYL1, CRYM, CRYZ, CRYZL1, CS, CSAD, CSDE1, CSE1L, CSF1, CSF1R, CSF2RA, CSGALNACT2, CSHL1, CSK, CSKMT, CSMD3, CSN3, CSNK1A1, CSNK1D, CSNK1E,
CSNK1G1, CSNK1G2, CSNK1G3, CSNK2A1, CSNK2A2, CSPP1, CSRNP1, CSRNP2, CSRP1, CSRP2, CSRP3, CST3, CSTB, CSTF1, CSTF2, CSTF2T, CSTF3, CSTPP1, CT62, CT83, CTBP1, CTBP1-DT, CTBP2, CTBS, CTC1,
CTCF, CTDNEP1, CTDP1, CTDSP1, CTDSP2, CTDSPL, CTDSPL2, CTF1, CTH, CTHRC1, CTIF, CTNNA1, CTNNAL1, CTNNB1, CTNNBL1, CTNND1, CTNND2, CTPS1, CTPS2, CTR9, CTSA, CTSC, CTSD, CTSL, CTSO,
CTSS, CTSV, CTTN, CTTNBP2, CTTNBP2NL, CTU1, CTU2, CTXN1, CUBN, CUEDC1, CUEDC2, CUL1, CUL2, CUL3, CUL4A, CUL5, CUL7, CUL9, CUTA, CUTC, CUX1, CUX2, CWC15, CWC22, CWC25,
CWC27, CWF19L1, CWF19L2, CXADR, CXCL2, CXCL3, CXCL5, CXCL6, CXCL8, CXCL9, CXCR4, CXorf38, CXorf58, CXXC1, CXXC4, CXXC5, CYB561, CYB561A3, CYB561D1, CYB5A, CYB5B, CYB5D1, CYB5D2, CYB5R4, CYBA,
CYBRD1, CYCS, CYFIP1, CYFIP2, CYLD, CYP19A1, CYP1A1, CYP1B1, CYP20A1, CYP24A1, CYP26A1, CYP26C1, CYP27A1, CYP27B1, CYP2R1, CYP39A1, CYP3A43, CYP46A1, CYP4F12, CYP4F3, CYP4F8, CYP4V2, CYP4X1, CYP51A1, CYP7A1,
CYP7B1, CYREN, CYRIB, CYSRT1, CYSTM1, CYTH1, CYTH2, CYTOR, CZIB, D2HGDH, DAAM1, DAB2, DACH1, DACH2, DACT3, DAD1, DAG1, DAGLB, DALRD3, DANCR, DAP, DAP3, DAPK1, DAPK2, DAPK3,
DAPL1, DAPP1, DARS1, DARS2, DAZAP1, DAZAP2, DBF4, DBF4B, DBI, DBIL5P, DBN1, DBNL, DBP, DBR1, DBT, DCAF10, DCAF11, DCAF12, DCAF13, DCAF15, DCAF16, DCAF17, DCAF4, DCAF5, DCAF6,
DCAF7, DCAF8, DCAKD, DCBLD1, DCBLD2, DCDC1, DCDC2, DCK, DCLK2, DCLRE1A, DCLRE1B, DCLRE1C, DCP1A, DCP1B, DCP2, DCPH1, DCPS, DCTD, DCTN1, DCTN2, DCTN4, DCTN5, DCTN6, DCTPP1, DCUN1D2,
DCUN1D3, DCUN1D4, DCUN1D5, DCXR, DDA1, DDAH1, DDAH2, DDB1, DDB2, DDC, DDHD1, DDHD2, DDI2, DDIAS, DDIT3, DDIT4, DDOST, DDRGK1, DDX1, DDX10, DDX11, DDX11L2, DDX12P, DDX17, DDX18,
DDX19A, DDX19B, DDX20, DDX21, DDX23, DDX24, DDX27, DDX28, DDX31, DDX39A, DDX39B, DDX3X, DDX41, DDX42, DDX43, DDX46, DDX47, DDX49, DDX5, DDX50, DDX51, DDX52, DDX54, DDX55, DDX56,
DDX59, DDX6, DDX60, DDX60L, DEAF1, DECR1, DECR2, DEDD, DEDD2, DEF6, DEFB1, DEFB115, DEFB125, DEFB127, DEFB129, DEFB135, DEGS1, DEK, DELE1, DENND1A, DENND1B, DENND2C, DENND3, DENND4A, DENND4B,
DENND5A, DENND5B, DENND6A, DENND6B, DENR, DEPDC1, DEPDC1B, DEPDC4, DEPDC7, DEPP1, DEPTOR, DERA, DERL1, DERL2, DESI1, DESI2, DET1, DEXI, DFFA, DFFB, DGAT1, DGAT2, DGCR6L, DGCR8, DGKD,
DGKE, DGKH, DGLUCY, DGUOK, DHCR24, DHCR7, DHDDS, DHDH, DHFR2, DHODH, DHPS, DHRS1, DHRS12, DHRS13, DHRS2, DHRS3, DHRS4, DHRS4-AS1, DHRS4L1, DHRS7, DHRS7B, DHRSX, DHTKD1, DHX15, DHX29,
DHX30, DHX32, DHX33, DHX35, DHX36, DHX38, DHX40, DHX57, DHX8, DHX9, DIABLO, DIAPH1, DIAPH2, DIAPH3, DICER1, DICER1-AS1, DIDO1, DIMT1, DIO3, DIP2A, DIP2B, DIPK1A, DIPK1B, DIPK2A, DIRAS2,
DIS3, DIS3L, DIS3L2, DISC1, DISP1, DISP3, DIXDC1, DKC1, DKFZP434J0226, DKK1, DKKL1, DLAT, DLD, DLEU1, DLEU2, DLG1, DLG2, DLG4, DLG5, DLGAP5, DLK2, DLL1, DLL3, DLL4, DLST,
DLX1, DLX2, DLX3, DLX4, DLX5, DMAC2, DMAC2L, DMAP1, DMPK, DMRT2, DMRTA1, DMTF1, DMXL1, DMXL2, DNA2, DNAAF1, DNAAF11, DNAAF19, DNAAF2, DNAAF3, DNAAF4-CCPG1, DNAAF5, DNAAF6, DNAAF8, DNAH10,
DNAH12, DNAH14, DNAH5, DNAH7, DNAI1, DNAI7, DNAJA1, DNAJA2, DNAJA3, DNAJA4, DNAJB1, DNAJB11, DNAJB12, DNAJB14, DNAJB2, DNAJB3P, DNAJB4, DNAJB5, DNAJB6, DNAJB9, DNAJC1, DNAJC10, DNAJC11, DNAJC13, DNAJC14,
DNAJC15, DNAJC16, DNAJC17, DNAJC19, DNAJC2, DNAJC21, DNAJC24, DNAJC25, DNAJC25-GNG10, DNAJC27, DNAJC27-AS1, DNAJC28, DNAJC3, DNAJC30, DNAJC4, DNAJC5B, DNAJC6, DNAJC7, DNAJC8, DNAJC9, DNAJC9-AS1, DNAL1, DNASE1L1, DNASE1L2, DNASE1L3,
DNASE2, DNER, DNM1L, DNMBP, DNMBP-AS1, DNMT1, DNMT3A, DNPEP, DNPH1, DNTTIP1, DNTTIP2, DOC2B, DOCK11, DOCK3, DOCK4, DOCK5, DOCK7, DOCK9, DOHH, DOK1, DOK7, DOLK, DOLPP1, DONSON, DOP1A,
DOP1B, DORIP1, DOT1L, DPAGT1, DPF1, DPF2, DPF3, DPH1, DPH3, DPH5, DPH6, DPH7, DPM1, DPM2, DPM3, DPP3, DPP4, DPP8, DPP9, DPY19L1, DPY19L2P3, DPY19L3, DPY19L4, DPY30, DPYD,
DR1, DRAM1, DRAM2, DRAP1, DRAXIN, DRC10, DRC8, DRC9, DRG1, DRG2, DROSHA, DRP2, DSC2, DSC3, DSCAM-AS1, DSCC1, DSCR9, DSE, DSEL, DSG2, DSN1, DSP, DSTN, DSTYK, DTD1,
DTD2, DTHD1, DTL, DTNA, DTNB, DTNBP1, DTWD1, DTWD2, DTX3, DTX3L, DTX4, DTYMK, DUS1L, DUS2, DUS3L, DUS4L, DUSP1, DUSP10, DUSP11, DUSP12, DUSP14, DUSP16, DUSP18, DUSP19, DUSP2,
DUSP22, DUSP28, DUSP3, DUSP4, DUSP5, DUSP6, DUSP7, DUSP8, DUT, DVL1, DVL2, DVL3, DXO, DYM, DYNC1H1, DYNC1I2, DYNC1LI1, DYNC1LI2, DYNC2H1, DYNLL1, DYNLRB1, DYNLRB2, DYNLT1, DYNLT2, DYNLT2B,
DYNLT3, DYNLT4, DYRK1A, DYRK1B, DYRK2, DYRK3, DZANK1, DZIP1L, DZIP3, E2F1, E2F2, E2F3, E2F4, E2F5, E2F6, E2F7, E2F8, E4F1, EAF1, EAF2, EAPP, EARS2, EBAG9, EBF1, EBF2,
EBF3, EBNA1BP2, EBP, EBPL, ECD, ECE1, ECE2, ECEL1P2, ECH1, ECHDC1, ECHDC2, ECI1, ECI2, ECPAS, ECSIT, EDA2R, EDARADD, EDC3, EDC4, EDDM3B, EDEM1, EDEM2, EDEM3, EDF1, EDN1,
EDN2, EDNRA, EDRF1, EEA1, EED, EEF1A1, EEF1A2, EEF1AKMT1, EEF1AKMT2, EEF1AKMT3, EEF1B2, EEF1D, EEF1E1, EEF1E1-BLOC1S5, EEF1G, EEF2, EEF2K, EEFSEC, EEIG1, EEIG2, EEPD1, EFCAB11, EFCAB13, EFCAB14, EFCAB7,
EFEMP1, EFHC1, EFHD1, EFL1, EFNA1, EFNA4, EFNA5, EFNB1, EFNB2, EFR3A, EFR3B, EFTUD2, EGFLAM, EGFR, EGLN2, EGLN3, EGR1, EGR2, EGR3, EGR4, EHBP1, EHBP1L1, EHD1, EHD4, EHMT1
